# Decreased acid sphingomyelinase activity

Organism: Homo sapiens
Source: Human Phenotype Ontology gene annotations

Reduced activity of the enzyme acid sphingomyelinase activity in the blood circulation.

Genes with this phenotype in their diseases (1):
- SMPD1 (sphingomyelin phosphodiesterase 1): Niemann-Pick disease type B (OMIM:607616); Chronic neurovisceral acid sphingomyelinase deficiency (ORPHA:618891, very frequent); Infantile neurovisceral acid sphingomyelinase deficiency (ORPHA:77292, obligate)

Identifier: HP:0034300
Parent terms: is a Abnormal circulating enzyme concentration or activity
